Mutated KRAS (mKRAS)
Therapeutic Target Database, clinical trial target

Gene: KRAS
Synonyms: c-Ki-ras (mutated); c-K-ras (mutated); RASK2 (mutated); Ki-Ras (mutated); KRAS2 (mutated); K-Ras 2 (mutated); GTPase KRas (mutated)
Function: Ras proteins bind GDP/GTP and possess intrinsic GTPase activity. Plays an important role in the regulation of cell proliferation. Plays a role in promoting oncogenic events by inducing transcriptional silencing of tumor suppressor genes (TSGs) in colorectal cancer (CRC) cells in a ZNF304-dependent manner.

Drugs by highest clinical status
Phase 2: GI-4000 + gemcitabine (modulator)
